Organism: Mus musculus
Source: Alliance of Genome Resources disease annotations
Evidence codes: IEA electronic annotation

Associated genes (41):
- Abca13 (ATP-binding cassette, sub-family A member 13): implicated via orthology, IEA based on ABCA13 (Hsa)
- Alx4 (aristaless-like homeobox 4): marker via orthology, IEA based on ALX4 (Hsa)
- Amigo2 (adhesion molecule with Ig like domain 2): marker via orthology, IEA based on AMIGO2 (Hsa)
- Apc (APC, WNT signaling pathway regulator): implicated via orthology, IEA based on APC (Hsa)
- Apoc1 (apolipoprotein C-I): marker via orthology, IEA based on APOC1 (Hsa)
- Apoc3 (apolipoprotein C-III): marker via orthology, IEA based on APOC3 (Hsa)
- Arid1a (AT-rich interaction domain 1A): marker via orthology, IEA based on ARID1A (Hsa)
- Cat (catalase): marker via orthology, IEA based on CAT (Hsa)
- Cd44 (CD44 antigen): implicated via orthology, IEA based on CD44 (Hsa)
- Cdk12 (cyclin dependent kinase 12): marker via orthology, IEA based on CDK12 (Hsa)
- Gpx1 (glutathione peroxidase 1): marker via orthology, IEA based on GPX1 (Hsa)
- Gpx4 (glutathione peroxidase 4): marker via orthology, IEA based on GPX4 (Hsa)
- H2-Aa (histocompatibility 2, class II antigen A, alpha): implicated via orthology, IEA based on HLA-DQA1 (Hsa)
- Hnrnpa0 (heterogeneous nuclear ribonucleoprotein A0): marker via orthology, IEA based on HNRNPA0 (Hsa)
- Il1b (interleukin 1 beta): marker via orthology, IEA based on IL1B (Hsa)
- Il6 (interleukin 6): marker via orthology, IEA based on IL6 (Hsa)
- Irf1 (interferon regulatory factor 1): implicated via orthology, IEA based on IRF1 (Hsa)
- Kmt2d (lysine (K)-specific methyltransferase 2D): implicated via orthology, IEA based on KMT2D (Hsa)
- Map2k4 (mitogen-activated protein kinase kinase 4): marker via orthology, IEA based on MAP2K4 (Hsa)
- Mapk14 (mitogen-activated protein kinase 14): marker via orthology, IEA based on MAPK14 (Hsa)
- Mir20a (microRNA 20a): marker via orthology, IEA based on MIR20A (Hsa)
- Mir31 (microRNA 31): marker via orthology, IEA based on MIR31 (Hsa)
- Plce1 (phospholipase C, epsilon 1): implicated via orthology, IEA based on PLCE1 (Hsa)
- Pmepa1 (prostate transmembrane protein, androgen induced 1): marker via orthology, IEA based on PMEPA1 (Hsa)
- Pole (polymerase (DNA directed), epsilon): implicated via orthology, IEA based on POL2 (Sce)
- Ptpn13 (protein tyrosine phosphatase, non-receptor type 13): marker via orthology, IEA based on PTPN13 (Hsa)
- Ptpra (protein tyrosine phosphatase receptor type A): marker via orthology, IEA based on PTPRA (Hsa)
- Ptprz1 (protein tyrosine phosphatase receptor type Z, polypeptide 1): marker via orthology, IEA based on PTPRZ1 (Hsa)
- Rac1 (Rac family small GTPase 1): marker via orthology, IEA based on RAC1 (Hsa)
- Rnaset2a (ribonuclease T2A): marker via orthology, IEA based on RNASET2 (Hsa)
- Rnaset2b (ribonuclease T2B): marker via orthology, IEA based on RNASET2 (Hsa)
- Rnf43 (ring finger protein 43): implicated via orthology, IEA based on RNF43 (Hsa)
- Rtel1 (regulator of telomere elongation helicase 1): implicated via orthology, IEA based on RTEL1 (Hsa)
- Slc7a5 (solute carrier family 7 (cationic amino acid transporter, y+ system), member 5): marker via orthology, IEA based on SLC7A5 (Hsa)
- Stat1 (signal transducer and activator of transcription 1): marker via orthology, IEA based on STAT1 (Hsa)
- Stat5a (signal transducer and activator of transcription 5A): marker via orthology, IEA based on STAT5A (Hsa)
- Stat5b (signal transducer and activator of transcription 5B): marker via orthology, IEA based on STAT5B (Hsa)
- Stat6 (signal transducer and activator of transcription 6): marker via orthology, IEA based on STAT6 (Hsa)
- Trp53 (transformation related protein 53): implicated via orthology, IEA based on TP53 (Hsa)
- Ubr5 (ubiquitin protein ligase E3 component n-recognin 5): implicated via orthology, IEA based on UBR5 (Hsa)
- Xpo1 (exportin 1): marker via orthology, IEA based on XPO1 (Hsa)

Further genes annotated to more specific terms (12):
Alb Cdh1 Gli1 Itgb1 Itgb2 Itgb2l Itgb3 Itgb5 Itgb6 Itgb7 Smo Xrcc1

Disease: gastric adenocarcinoma
A stomach carcinoma that derives from epithelial cells of glandular origin.
Identifier: DOID:3717
Synonyms: adenocarcinoma of stomach; cancer of stomach, adenocarcinoma; stomach adenocarcinoma
Parent terms: is a adenocarcinoma; is a stomach carcinoma
Child terms with annotated genes: gastric papillary adenocarcinoma (2); gastric diffuse adenocarcinoma (8); gastric cardia adenocarcinoma (2); gastric tubular adenocarcinoma (2)
